Hedgehog Signaling Pathway WP116
Mus musculus, Enrichr library WikiPathways 2024 Mouse

Set type: genes taking part in a curated pathway
Resource: https://www.wikipathways.org/

Genes (22):
Ccnb1, Cdk1, Crebbp, Dhh, Dyrk1a, Gas1, Gli1, Gli2, Gli3, Hhip, Igf2, Ihh, Ptch1, Ptch2, Rab23, Sap18, Shh, Sin3a, Ski, Smo, Stk36, Sufu
